Organism: Homo sapiens
Source: Enrichr library Rummagene transcription factors
Set type: gene sets mined from supplementary tables of open-access papers
Resource: https://rummagene.com/

Genes (46):
- KRT6C (keratin 6C)
- RNASE4 (ribonuclease A family member 4)
- KRTAP1-1 (keratin associated protein 1-1)
- SYTL5 (synaptotagmin like 5)
- PPP1R14D (protein phosphatase 1 regulatory inhibitor subunit 14D)
- SKP2 (S-phase kinase associated protein 2)
- ADAMTS8 (ADAM metallopeptidase with thrombospondin type 1 motif 8)
- ASB2 (ankyrin repeat and SOCS box containing 2)
- MXD1 (MAX dimerization protein 1)
- EDN3 (endothelin 3)
- KRTAP1-3 (keratin associated protein 1-3)
- PLN (phospholamban)
- CCL22 (C-C motif chemokine ligand 22)
- SMAGP (small cell adhesion glycoprotein)
- PTPRO (protein tyrosine phosphatase receptor type O)
- TRABD (TraB domain containing)
- CCDC68 (coiled-coil domain containing 68)
- SPAG1 (sperm associated antigen 1)
- KRT6B (keratin 6B)
- BCAN (brevican)
- ISG20 (interferon stimulated exonuclease gene 20)
- KRTAP1-4 (keratin associated protein 1-4)
- CRYBG2 (crystallin beta-gamma domain containing 2)
- SLC1A7 (solute carrier family 1 member 7)
- IL1B (interleukin 1 beta)
- PTGER4 (prostaglandin E receptor 4)
- NEK3 (NIMA related kinase 3)
- PAPPA (pappalysin 1)
- NOSTRIN (nitric oxide synthase trafficking)
- IL22RA1 (interleukin 22 receptor subunit alpha 1)
- MTMR11 (myotubularin related protein 11)
- GGH (gamma-glutamyl hydrolase)
- KRT6A (keratin 6A)
- LRATD1 (LRAT domain containing 1)
- IL3RA (interleukin 3 receptor subunit alpha)
- SLC6A14 (solute carrier family 6 member 14)
- CYP4F3 (cytochrome P450 family 4 subfamily F member 3)
- GGT5 (gamma-glutamyltransferase 5)
- CTLA4 (cytotoxic T-lymphocyte associated protein 4)
- RNF43 (ring finger protein 43)
- JPH1 (junctophilin 1)
- CYP2C18 (cytochrome P450 family 2 subfamily C member 18)
- PCCA (propionyl-CoA carboxylase subunit alpha)
- KRTAP1-5 (keratin associated protein 1-5)
- THBS1 (thrombospondin 1)
- RADX (RPA1 related single stranded DNA binding protein, X-linked)

Gene set: PMC4060771-170289.f1.pdf-428-MYB MYB
Study: PMC4060771
